Disease: congenital secretory chloride diarrhea 1
Species: Rattus norvegicus
Database: Rat Genome Database disease ontology annotations
Description: A secretory diarrhea characterized by excretion of large amounts of watery stool containing high levels of chloride, resulting in dehydration, hypokalemia, and metabolic alkalosis that has material basis in homozygous mutation in the SLC26A3 gene on chromosome 7q22-q31.
Identifier: DOID:0060296
Synonyms: congenital chloride diarrhea; congenital chloride diarrhea, Finnish type; congenital chloride diarrhoea Finnish type; congenital chloridorrhea; congenital secretory chloride diarrhoea 1; congenital secretory diarrhoea, chloride type
Parent terms: is a secretory diarrhea; is a autosomal recessive disease; is a congenital diarrhea; is a inherited metabolic disorder
Evidence codes: ISO sequence orthology; ISS sequence or structural similarity

Genes annotated directly (1):
- Slc26a3 (solute carrier family 26 member 3): ISO from CTD; ISO from OMIM; ISO from ClinVar PMID:10671059; 2 more
